Phenotype: resistance to chemicals: decreased (ciclopirox olamine)
Species: Saccharomyces cerevisiae S288C
Database: Saccharomyces Genome Database phenotype annotations
Parent terms: is a resistance to chemicals: decreased

Genes whose perturbation gives this phenotype (68):
- APL4 (AP-1 complex subunit gamma): null, systematic mutation set PMID:23202731
- ATM1 (ATP-binding cassette Fe/S cluster precursor transporter ATM1): null, systematic mutation set PMID:23202731
- ATX1 (copper metallochaperone ATX1): null, systematic mutation set PMID:23202731
- BUD7 (exomer complex subunit): null, systematic mutation set PMID:23202731
- CCC2 (Cu(2+)-transporting P-type ATPase CCC2): null, systematic mutation set PMID:23202731
- CHS5 (Chs5p): null, systematic mutation set PMID:23202731
- CHS6 (Chs6p): null, systematic mutation set PMID:23202731
- CNB1 (calcineurin regulatory subunit B): null, systematic mutation set PMID:23202731
- COG5 (Golgi transport complex subunit COG5): null, systematic mutation set PMID:23202731
- COG6 (Golgi transport complex subunit COG6): null, systematic mutation set PMID:23202731
- COG8 (Golgi transport complex subunit COG8): null, systematic mutation set PMID:23202731
- CTR1 (high-affinity Cu transporter CTR1): null, systematic mutation set PMID:23202731
- CWP2 (Cwp2p): null, systematic mutation set PMID:23202731
- EMP70 (Emp70p): null, systematic mutation set PMID:23202731
- FET3 (ferroxidase FET3): null, systematic mutation set PMID:23202731
- FRE1 (ferric/cupric-chelate reductase): null, systematic mutation set PMID:23202731
- FRE6 (putative ferric-chelate reductase): null, systematic mutation set PMID:23202731
- FRE7 (putative ferric-chelate reductase): null, systematic mutation set PMID:23202731
- GET1 (GET complex subunit GET1): null, systematic mutation set PMID:23202731
- GOS1 (Gos1p): null, systematic mutation set PMID:23202731
- GPA2 (guanine nucleotide-binding protein subunit alpha): null, systematic mutation set PMID:23202731
- GPB1 (Gpb1p): null, systematic mutation set PMID:23202731
- HRK1 (putative serine/threonine protein kinase HRK1): null, systematic mutation set PMID:23202731
- ISU1 (iron-binding protein ISU1): null, systematic mutation set PMID:23202731
- IZH2 (PAQR-type receptor): null, systematic mutation set PMID:23202731
- JEN1 (monocarboxylate/H+ symporter): null, systematic mutation set PMID:23202731
- MAC1 (Mac1p): null, systematic mutation set PMID:23202731
- MRX19 (Mrx19p): null, systematic mutation set PMID:23202731
- NHX1 (bifunctional K:H/Na:H antiporter NHX1): null, systematic mutation set PMID:23202731
- OSH6 (oxysterol-binding protein OSH6): null, systematic mutation set PMID:23202731
- PHO91 (Pho91p): null, systematic mutation set PMID:23202731
- PKR1 (Pkr1p): null, systematic mutation set PMID:23202731
- QDR2 (cation transporter): null, systematic mutation set PMID:23202731
- RAV1 (Rav1p): null, systematic mutation set PMID:23202731
- RAV2 (Rav2p): null, systematic mutation set PMID:23202731
- RET2 (coatomer subunit delta): null, systematic mutation set PMID:23202731
- RET3 (coatomer subunit zeta): null, systematic mutation set PMID:23202731
- RGP1 (Rgp1p): null, systematic mutation set PMID:23202731
- RHO1 (Rho family GTPase RHO1): null, systematic mutation set PMID:23202731
- RIC1 (Ric1p): null, systematic mutation set PMID:23202731
- SAC1 (phosphatidylinositol-3-phosphatase SAC1): null, systematic mutation set PMID:23202731
- SEC22 (SNAP receptor SEC22): null, systematic mutation set PMID:23202731
- SLF1 (Slf1p): null, systematic mutation set PMID:23202731
- SNF1 (AMP-activated serine/threonine-protein kinase catalytic subunit SNF1): null, systematic mutation set PMID:23202731
- SSA2 (Hsp70 family chaperone SSA2): null, systematic mutation set PMID:23202731
- STV1 (H(+)-transporting V0 sector ATPase subunit a): null, systematic mutation set PMID:23202731
- TLG2 (t-SNARE syntaxin TLG2): null, systematic mutation set PMID:23202731
- TRS120 (TRAPPII-specific subunit TRS120): null, systematic mutation set PMID:23202731
- TRS130 (transport protein particle complex II subunit TRS130): null, systematic mutation set PMID:23202731
- TRS31 (TRAPP subunit TRS31): null, systematic mutation set PMID:23202731
- UTR1 (NADH/NAD(+) kinase): null, systematic mutation set PMID:23202731
- VAM6 (Vam6p): null, systematic mutation set PMID:23202731
- VAM7 (Vam7p): null, systematic mutation set PMID:23202731
- VMA13 (H(+)-transporting V1 sector ATPase subunit H): null, systematic mutation set PMID:23202731
- VMA21 (Vma21p): null, systematic mutation set PMID:23202731
- VMA22 (Vma22p): null, systematic mutation set PMID:23202731
- VMA5 (H(+)-transporting V1 sector ATPase subunit C): null, systematic mutation set PMID:23202731
- VMA6 (H(+)-transporting V0 sector ATPase subunit d): null, systematic mutation set PMID:23202731
- VMA7 (H(+)-transporting V1 sector ATPase subunit F): null, systematic mutation set PMID:23202731
- VPH1 (H(+)-transporting V0 sector ATPase subunit a): null, systematic mutation set PMID:23202731
- VPH2 (Vph2p): null, systematic mutation set PMID:23202731
- VPS15 (ubiquitin-binding serine/threonine protein kinase VPS15): null, systematic mutation set PMID:23202731
- VPS16 (tethering complex subunit VPS16): null, systematic mutation set PMID:23202731
- VPS33 (tethering complex ATP-binding subunit VPS33): null, systematic mutation set PMID:23202731
- VPS51 (Vps51p): null, systematic mutation set PMID:23202731
- VPS52 (Vps52p): null, systematic mutation set PMID:23202731
- VTC4 (Vtc4p): null, systematic mutation set PMID:23202731
- ZRT3 (Zn(2+) transporter ZRT3): null, systematic mutation set PMID:23202731
